Organism: Mus musculus
Source: miEAA, NPInter mature

microRNAs (1):
mmu-miR-7239-3p

microRNA set: NONMMUG022502
